# NONHSAG028388

Organism: Homo sapiens
Source: miEAA, NPInter precursor

microRNAs (2):
hsa-mir-150, hsa-mir-194-2
